# cardiovascular organ benign neoplasm

Organism: Homo sapiens
Source: Harmonizome dataset DISEASES Text-mining Gene-Disease Association Evidence Scores
Set type: disease
Association: gene-disease associations from automated text-mining of biomedical literature
Measurement: association by text-mining

An organ system benign neoplasm disease located_in the blood, heart, blood vessels or the lymphatic system. (Human Disease Ontology, DOID_0060091)

Genes (15):
- GLMN (glomulin)
- SKP1 (S-phase kinase associated protein 1)
- SDC2 (syndecan 2)
- CD34 (CD34 molecule)
- FLNA (filamin A)
- TRPV1 (transient receptor potential cation channel subfamily V member 1)
- NT5E (5'-nucleotidase ecto)
- TAP1 (transporter 1, ATP binding cassette subfamily B member)
- PDPN (podoplanin)
- SLC2A1 (solute carrier family 2 member 1)
- MB (myoglobin)
- FGF2 (fibroblast growth factor 2)
- TAC1 (tachykinin precursor 1)
- CD44 (CD44 molecule (IN blood group))
- ENO2 (enolase 2)
